# beta-ureidopropionase activity

Organism: Dictyostelium discoideum
Source: Gene Ontology annotations
Aspect: molecular function
Evidence codes: EXP inferred from experiment; IBA biological aspect of ancestor; IEA electronic annotation

Catalysis of the reaction: N-carbamoyl-beta-alanine + H2O = beta-alanine + CO2 + NH4+.

Genes annotated directly (1):
- pyd3 (hypothetical protein): enables, EXP PMID:11454750; IEA; IBA

Identifier: GO:0003837
Parent terms: is a hydrolase activity, acting on carbon-nitrogen (but not peptide) bonds, in linear amides
